Organism: Saccharomyces cerevisiae S288C
Source: Gene Ontology annotations
Aspect: biological process
Evidence codes: IBA biological aspect of ancestor; IDA direct assay; IEA electronic annotation; IGI genetic interaction; IMP mutant phenotype; IPI physical interaction; NAS non-traceable author statement

Genes annotated directly (30):
- AFG3 (AAA family ATPase AFG3): involved in, IMP PMID:12417197; IMP PMID:16239145; IDA PMID:17245427; IDA PMID:21610694
- BOL1 (Bol1p): involved in, IGI with BOL3 PMID:27532772
- BOL3 (Bol3p): involved in, IGI with NFU1 PMID:27532772; IGI with BOL1 PMID:27532772; IMP PMID:27532772; IGI with NFU1 PMID:27532773; 11 more
- CIA2 (iron-sulfur cluster assembly protein CIA2): involved in, IEA; IBA
- COX19 (Cox19p): involved in, IDA PMID:25926683
- CSF1 (Csf1p): involved in, IMP PMID:19433630
- GRX5 (monothiol glutaredoxin GRX5): involved in, NAS PMID:24032439
- HSP60 (chaperone ATPase HSP60): involved in, IMP PMID:8097278
- HSP82 (Hsp90 family chaperone HSP82): involved in, IMP PMID:27068472
- IBA57 (Iba57p): involved in, IMP (has input LYS4; has input ACO1) PMID:18086897; NAS PMID:21987576; IMP (has input RIP1) PMID:29343425; IMP (has input ACO1) PMID:29343425
- ISA1 (Fe-binding Fe/S cluster assembly protein ISA1): involved in, IMP (has input BIO2) PMID:12065597; NAS PMID:21987576; IBA
- ISA2 (Isa2p): involved in, NAS PMID:21987576; IBA
- LTO1 (ribosome biosynthesis protein LTO1): involved in, IDA PMID:26182403; IMP (has input RLI1) PMID:26182403
- MAP2 (methionine aminopeptidase): involved in, IMP PMID:11811952
- MET18 (Met18p): involved in, IEA; IBA
- PBR1 (putative oxidoreductase): acts upstream of or within, IMP PMID:42441850
- PCP1 (rhomboid protease PCP1): involved in, IMP PMID:12417197; IEA
- PSG1 (Psg1p): involved in, IMP (has input PMA1) PMID:28727280
- RAM1 (protein farnesyltransferase): involved in, IDA PMID:17142567
- RAM2 (bifunctional protein farnesyltransferase/protein geranylgeranyltransferase): involved in, IDA PMID:17142567
- SEC11 (signal peptidase complex catalytic subunit SEC11): involved in, IDA PMID:10206957; IMP PMID:10206957; IMP PMID:3283143; IEA; 1 more
- SND3 (Snd3p): involved in, IMP PMID:19433630
- SPC1 (signal peptidase complex subunit SPC1): involved in, IGI with SEC11 PMID:8663399; IMP PMID:8663399; IEA; IBA
- SPC2 (signal peptidase complex subunit SPC2): involved in, IMP PMID:10921929; IEA; IBA
- SPC3 (signal peptidase complex subunit SPC3): involved in, IMP PMID:9148930; IDA PMID:9148931; IMP PMID:9148931; IEA; 1 more
- YAE1 (Yae1p): involved in, IDA PMID:26182403; IMP (has input RLI1) PMID:26182403
- YME1 (i-AAA protease YME1): involved in, IMP PMID:16966379
- YTA12 (m-AAA protease subunit YTA12): involved in, IMP PMID:12417197; IMP PMID:16239145; IDA PMID:17245427; IDA PMID:21610694
- YUH1 (ubiquitin-specific protease YUH1): involved in, IDA PMID:40347692
- ZNG1 (GTP-dependent zinc transferase): involved in, IGI with MAP2 (part of cellular response to zinc ion starvation) PMID:35584675; IMP (part of cellular response to zinc ion starvation) PMID:35584675; IBA

Genes annotated directly: involved in, IBA (6):
- ARD1 (peptide alpha-N-acetyltransferase complex A subunit ARD1)
- ATX1 (copper metallochaperone ATX1)
- LYS5 (holo-)
- MIA40 (Mia40p)
- NFU1 (Nfu1p)
- YPF1 (aspartic endopeptidase)

Genes annotated directly: involved in, IEA (4):
BOL2, IMP1, IMP2, NAT1

Complexes and other annotated entities (2):
- ISA1-ISA2-IBA57 mitochondrial iron-sulfur protein assembly complex: involved in, NAS PMID:21987576
- GRX5 iron-sulfur cluster assembly homodimer complex: involved in, NAS PMID:24032439

Further genes annotated to more specific terms (232):
CIN4, ERJ5, PET100, SSA1, CPR8, HSP32, NAT5, SHR3, OCT1, SSE1, GPI17, GPI10, HSP78, SSQ1, YPS6, FLC1, NAT3, MAP1, PSD1, SSA2, CCT2, TAH1, CYC2, VPS41, EGD2,
SSA3, JEM1, GPI18, SIS1, TSA1, RDN25-2, ARV1, PRC1, PFD1, EGD1, DAP2, BTT1, CPR3, STI1, EUG1, GAB1, SHE4, SSE2, GPI14, CDC37, AHA1, STE23, CCT8, CNS1, YKE2,
KAR2, SSC1, YNR021W, HSC82, NAP1, EMP65, CYT2, HO, ATP10, PHO86, APJ1, MKC7, GPI8, AXL1, ECM10, EPS1, AIM22, PLP1, SCJ1, GIM4, JJJ2, GPI2, SLP1, GPI12, PHB2,
PIM1, EMC2, PIH1, FLC2, DFG16, HSP10, GIM3, MCD4, GCV3, NSG1, RDN25-1, ATG42, CDC1, CNE1, MPD1, HSP104, DFM1, ENV11, UBX2, HSP31, SSY5, TSR4, CHS7, GAA1, GPI15,
GPI1, SSA4, OSM1, MAS2, EMC1, CIN2, HGH1, BTN2, ENV7, CPR5, GUP1, KEX2, TED1, ZIM17, TCM62, SSB1, SEM1, GUP2, SMP3, MPD2, COX20, TCP1, MDM20, HCH1, CYM1,
YPS7, LIP5, PBN1, MAK3, PAC10, XDJ1, HSP33, DYS1, STE24, NAS6, CPR6, STE13, ATP23, EMW1, CPR4, SSB2, CCT5, GIM5, CPR7, MZM1, FMO1, ATG4, GWT1, RPN14, PGA1,
HSP42, FPR1, GSF2, VMA1, CHP1, ALF1, GPI13, CWH43, ERO1, GPI19, GET3, ENV9, SBA1, TEL2, SSZ1, ACL4, BAR1, PLP2, YPS1, PHB1, RCE1, SNL1, LAS21, NAS2, YAR1,
ERI1, ZPR1, RIM13, HSM3, EMC3, SDH8, NSG2, MGE1, PER1, ICP55, EMC5, ROT1, YDJ1, CUR1, HSP12, GPI16, MDJ1, RIM20, MAS1, CAJ1, MAK31, CDC123, YPS3, AIM29, HSP26,
DPM1, BUD27, CYC3, ATG15, SAT4, EMC6, TSA2, ATG18, BCP1, CIN1, DMO2, LIA1, CCT7, ZUO1, CCT6, STE14, CCT4, SPT14, PAC2, PDI1, NAT2, IDS2, LIP2, PSD2, MAK10,
CPR1, GPI11, MCX1, CPR2, SND2, CCT3, EMC4

GO term: protein maturation
Any process leading to the attainment of the full functional capacity of a protein.
Identifier: GO:0051604
Parent terms: is a protein metabolic process; part of gene expression
Child terms with annotated genes: protein folding (149); N-terminal protein amino acid acetylation (9); peptide pheromone maturation (9); peptidyl-hypusine biosynthetic process (2); protein lipoylation (5); attachment of GPI anchor to protein (5); protein processing (41); protein-tetrapyrrole linkage (3); CAAX-box protein maturation (2); GPI anchored protein biosynthesis (31)
